Organism: Danio rerio
Source: Alliance of Genome Resources disease annotations
Evidence codes: IEA electronic annotation

Associated genes (3):
- gdf5 (growth differentiation factor 5): implicated via orthology, IEA based on GDF5 (Hsa)
- nog1 (noggin 1): implicated via orthology, IEA based on NOG (Hsa)
- nog3 (noggin 3): implicated via orthology, IEA based on NOG (Hsa)

Disease: multiple synostoses syndrome 1
A multiple synostoses syndrome is characterized by multiple joint fusions, usually commencing in the hands, conductive deafness, and characteristic facial features, including a broad, tubular-shaped nose and a thin upper vermilion and that has material basis in heterozygous mutation in the NOG gene on chromosome 17q22.
Identifier: DOID:0081317
Synonyms: DEAFNESS-SYMPHALANGISM SYNDROME OF HERRMANN; FACIOAUDIOSYMPHALANGISM SYNDROME; SYMPHALANGISM-BRACHYDACTYLY SYNDROME; SYNOSTOSES, MULTIPLE, WITH BRACHYDACTYLY; SYNS1; WL SYNDROME
Parent terms: is a brachydactyly; is a multiple synostoses syndrome; is a Distal Symphalangism; is a Deafness
